# mucopolysaccharidosis Ih

Organism: Danio rerio
Source: Alliance of Genome Resources disease annotations
Evidence codes: IEA electronic annotation

A mucopolysaccharidosis I characterized by a severe phenotype that includes dysostosis multiplex, cognitive impairment, heart disease, respiratory problems, corneal clouding, hepatosplenomegaly, coarse facies and reduced life expectancy that has material basis in homozygous or compound heterozygous mutation in the IDUA gene on chromosome 4p16.3.

Associated genes (1):
- idua (alpha-L-iduronidase): implicated via orthology, IEA based on IDUA (Hsa)

Identifier: DOID:0111390
Synonyms: dysostosis multiplex; dysostosis multiplex syndrome; Gargoylism; Gargoylisms; Hurler's Disease; Hurler's Syndrome
Parent terms: is a autosomal recessive disease; is a mucopolysaccharidosis I
